Organism: Homo sapiens
Source: Alliance of Genome Resources disease annotations
Evidence codes: IAGP association of genotype and phenotype; IEA electronic annotation; IEP expression pattern

Associated genes (1):
- ASL (argininosuccinate lyase): implicated, IAGP PMID:12408190; IAGP | marker, IEP PMID:3440446 | implicated via orthology, IEA based on Argl (Dme), Asl (Mmu)

Disease: argininosuccinic aciduria
An amino acid metabolic disorder that involves the accumulation of argininosuccinic acid (ASA) in the blood and urine.
Identifier: DOID:14755
Synonyms: arginino succinase deficiencies; Argininosuccinase Deficiency; arginino succinase deficiency; Argininosuccinate Acidemia; Argininosuccinate Acidemias; Argininosuccinate Lyase Deficiencies
Parent terms: is a urea cycle disorder
